# Acute myeloblastic leukemia type 1

Organism: Homo sapiens
Source: Enrichr library Rare Diseases GeneRIF Gene Lists
Set type: genes associated with a disease
Resource: https://www.ncbi.nlm.nih.gov/gene/about-generif

Genes (382):
MEIS1 LILRB2 RMDN3 HAVCR2 WT1 AURKB PODXL RPL11 PRKAR2B YWHAQ MIR29C CD34 ANGPTL2 MYBL2 EBI3 MLLT10 CASP3 HSPA4 PLCB2 SLC29A1 IGF1R IRF2 MIR181B2 RDH11 STAT5B
FLT3LG HOXA13 HIF1A APP UNCX RUNX1T1 TGFB2 KAT5 SIRT5 PIM1 CARM1 KRAS RXRA STAT3 MIR199B CBLB LCP2 ITGA4 CEBPA KLF5 LIPG IGF1 CBFA2T3 HBG1 ZMYND11
SEPTIN6 IGFBP2 CLEC12A MME CNTRL MIR142 NOTCH1 BCL11A PTPN1 MIR223 CSF1R AGTR1 HLA-A TFCP2 CCND2 CSK AFF1 MTHFR FYN SAMHD1 STAG1 GNAS HLA-DRB1 CAMLG ABCC1
GFI1B LGALS2 E2F1 MIR155 HLA-C ATM KAT6A FCAR MDM4 ETV2 TLR2 NCOR2 CBFB MIR20A MBTD1 MYD88 BMI1 MAPK8 B4GALT5 MIR181A1 LGALS1 PTK2B F2R EP300 PRAME
FOXO3 TET2 JAK3 FCER1A CCP110 CD44 BCL2 LGALS3 HCLS1 FCGR3A CYP2D6 DDR1 GAB1 PRDM16 MYH11 GATA3 HLA-B XAGE1A MMP9 PIR ANGPT2 ZNF451 ABCB1 MAPK7 CASP8
IGFBP7 MTSS1 NPM1 SIAH2 GRAP2 KSR2 PHF23 PTEN PDCD1 KDM3B GNA15 IDH1 STAT5A SMPD1 IKZF1 DYNLT1 MIR17 GSTO2 CXCL12 EIF4E TIMP3 APOBEC3A CCL8 TCF12 FKBP10
NF1 MTOR TRAF2 MIR10A GLS MLLT3 TICAM1 SRSF2 LGALS12 FGFR1 MDM2 IL2RG VIP FOLR2 CALR GSTT1 CLEC7A TRIB1 MN1 NFE2L2 SEPTIN9 MIR34A HOXA4 TP73 ZFP36L2
HOXA11 GABPA ZRSR2 IDH2 MIR222 NCOA2 JARID2 B4GALT1 MYC CTLA4 SPARC HK3 LEF1 MLF1 HLA-G IL18 CDKN1B CXCR4 BUB1B NRP2 BLTP2 KITLG TOP2A ID4 NUP98
MPO PSIP1 KMT2A TIMP1 TLR8 CD2 PTPRD RIGI SIAH1 VEGFC TLR7 MIRLET7A3 CADM1 CLEC5A KIT TOP3A SPRED1 MMP2 GSTP1 RIPK3 SFRP1 ZMYM2 ABL1 GRN FIS1
U2AF1 EGR1 SUZ12 NOS3 FGF2 NR2C2 VIPR1 MPL ERG HES1 TOPORS LYZ PTGIR MUC1 KSR1 GZMB TLR9 TOP2B CYP1A1 XRCC3 CYP3A5 ANXA2 CD300LF PRNP XPO1
FAS MAP3K8 EPB41 CDKN2A YWHAH LTB4R SH3BP2 NR0B2 DAPK1 STAG2 NRBP1 JAK2 ADGRG1 CLECL1 ZNF384 GATA2 ASXL1 PADI4 MIR10B NFKB1 ADAR ITGB1 CSF2 TREM1 NR2C1
SLC2A1 BAALC BLNK CBL TGFB1 TOP1 DCK NCOA3 MET CAV1 EZR LCN2 BCL2L10 EDNRB NRP1 NOX4 CTSG CYP3A4 NSD1 GATA1 IL10 FOXM1 EPAS1 UCA1 ZC3H15
NF2 MCL1 PTPN11 RAD51 PTPMT1 ITPR2 BEX2 BIRC5 HOXA9 TAL1 GADD45A CD274 FPGS GSTM1 DNMT3A SPI1 CEBPE ETV6 RMI1 PIK3CA MYB BLM CYBA HTR1B XRCC1
MYH10 P2RY8 NCOR1 PLAGL2 PDCD7 CTSD KIR2DL4 JAK1 PTPRJ ETS1 SMC3 SF3B1 PLAUR PLCB1 LRSAM1 AURKA FOXA2 TERT MIR181B1 HRAS AKT1 RARA PRAM1 RUNX1 MIR221
SOCS1 CYP2B6 AXL SELP PTPN6 BRAF CD244 PAK1 FUT4 CDK6 DUSP6 INPP4B NQO1 PRKAR2A LYN FLT3 TP53 IL23A CSF3R NRAS PML ASXL2 EZH2 FGFR3 CDC25A
LAIR1 SIRT1 MAPK14 HOXA1 CLC MORC3 DEK
